Osteogenesis imperfecta, Levin type
Homo sapiens, DisGeNET, all sources

UMLS: C1833736
Class: Disease or Syndrome

Score 0.3 or more (1):
ANO5

Score below 0.1, mostly text-mined (8):
- HTC2 (hypertrichosis 2 (generalized, congenital))
- COL1A1 (collagen type I alpha 1 chain)
- GNB1 (G protein subunit beta 1)
- DHX30 (DExH-box helicase 30)
- FOXP1 (forkhead box P1)
- ANO1 (anoctamin 1)
- DNAJC12 (DnaJ heat shock protein family (Hsp40) member C12)
- COASY (Coenzyme A synthase)
